Organism: Mus musculus
Source: Enrichr library Allen Brain Atlas
Set type: genes expressed above or below the brain average in a brain structure
Resource: http://www.brain-map.org/

Up-regulated or higher (301):
Rasa2 Cdkn1b Kcna10 Gng4 Ift140 Ano4 Ccl24 Ube2e3 Rasa4 Slc2a4 Mms19 Rac2 Crhr1 Or10w1 Lama3 Mxd3 Rad17 Alk Pitpnm3 Dcx Kank3 Frzb Osr2 Ccdc134 Slc16a8
Krt14 Gdpd4 Cyp7a1 Ahrr Dlx2 Ankrd45 Cradd C15ORF27 Derl3 Synpr Zfp609 Ppp3cc Ccl11 Tnpo1 Ccdc33 Zfp516 Dll1 Tspan4 Kifc3 Pbx3 Patl1 Kcnb2 SLCO1B3 Cpa6 Heyl
Pcbp3 Dpys Snx24 Cldn5 Pabpc5 Cd300a Plekha1 Pcdhga9 Apold1 Sack1b Deptor Gstcd Tle2 Npffr2 Ankrd23 Islr Vipr2 Map3k1 Zscan12 Ppm1j Slc46a2 Adamts5 Hrh2 Hspb3 Acvr2b
Slc22a3 Lgr5 Scgn Trim24 Ctbp2 Slc4a4 Adcy8 Prss36 Sfmbt1 Carmil1 Ankdd1b Raver2 Adgrf4 Sec24c Vasp Sema3c Dmrtc2 Ccnl1 Sertad4 Zfp3 Sox4 Eya3 Rhobtb3 Rsad2 Scn10a
Cemip2 Plekhg2 Wiz Yes1 Cd79a Mapkbp1 Bace2 Dock10 Rybp Gli3 Jup Klhl5 Tbx6 Phf2 C11ORF96 Cln6 Dennd2b Kitl Chml Txnrd3 Nfatc3 Th CYP2J2 Ankrd34c Capn6
Lancl3 Nudt16 ZNF799 Tnxb Cimap1c Cask Sntg2 Tent4b Ell3 Zkscan5 Dact1 Fam135a Retn Xrcc3 Tjp1 Prss45 Pde1c Zfp82 Chd1 Sp8 Lix1 Agbl5 Pkp4 Otop2 Trp53inp1
Ablim3 Bard1 Fosb Odam Hmgxb4 Zdhhc18 Ccn2 Ntn4 Cand2 Lrch2 Sash1 Sema6a Fn1 Apol6 Cdhr5 Wnt3 Prokr2 Sema6c Tmem40 TP53BP2 Syt6 Phf6 Ctdsp1 Epc1 Tspan32
St6galnac3 Cpne4 Metap1d Furin Zfp407 Dlx6 Cryba4 Arx Nphp1 Cdcp1 Agbl2 Wdhd1 Tab1 Fbxo30 Hycc1 Sall1 Insyn2a Nos2 Plxna3 Fabp7 Adamts19 Tnfaip8 Lonrf3 Kdm6a Tmem168
Uba7 Ampd2 Cdhr1 Inppl1 Ccdc88a Cyp20a1 Bub1b Mtor Cdkn1a Ccr4 Zbtb7c Garin2 Zbtb40 Eomes Kdm6b Apc Tmem121 Art1 Pax6 Tmem229a Disp3 Dkk4 Tbx21 Gpr61 Vwa1
Ano6 Plekha2 Chsy1 Npr1 Med11 Adra1a Mitf Tmod3 Tspan15 Stxbp3 Fstl5 Tlr1 Tssk4 C14ORF180 Abcd3 Ptpro Gnai3 Akap13 Abca1 Ly86 Syt10 Pacsin2 Syk Col24a1 Sebox
Ccr3 Hey2 Fam184a Cnpy1 Trdn Inhba Fam20c Vamp2 Vsig2 Tbx2 Lhfpl3 Nav1 Pcdhga10 Decr1 Fgf8 Prim1 Gcnt1 Cacng5 Abl2 Alx3 Igf1 Pfkfb2 Ipo13 Pknox1 Adamts18
CXORF66 Cdh4 Gjd2 Pcdh18 Nipbl Lrp8 Lgr4 Lgr6 Prune2 Nmb Nlrp9b Rgr E2f7 Ppfibp1 Hbp1 Cldn7 Scyl2 Galnt4 Sall3 Csn2 Itga6 Gpsm1 Il1rn Lrrc55 Filip1l
Csdc2

Down-regulated or lower (300):
Hsph1, Dus1l, Syngr2, Mmaa, Vti1b, Ephb1, Ndufs8, LOC100129361, Nipa1, Rpl27a, Cacna2d3, Stoml2, Zdhhc20, Oprl1, Nit2, Anln, Dab2ip, Hspbp1, Tmem67, Map4k2, Rnf115, Frmd5, Sfn, Fam135b, Skp1,
Tmx2, Nefl, Ankrd24, Atp5if1, Agrn, Omg, Etfa, Atp13a2, Spint2, Hmx3, Mcrip2, Kif5c, Rpl10, Rab6b, Nsg1, Sgk1, Mcam, Mrfap1, Herc2, Slc72a1, Actr3, Npdc1, Slc24a2, Itfg1, Adgrl2,
Eif3g, Olfm2, Dvl1, Abhd14b, Pgm2l1, Phyhip, Adam15, Rps28, Gabbr2, P4hb, G3bp2, Six3, Stmn4, Stmn3, Ndufb8, Nudt11, Yju2, Isca1, Ptprcap, Ssh3, Dbnl, Gas1, Hspb7, Rph3al, Fau,
Kcnab1, KIAA1549L, Mapk9, Dync1li2, Gprin3, Pcsk1n, Slc30a9, Slc24a3, Klf7, Rragb, Snap47, Abca3, Slc35f3, Ccdc136, Edf1, Htr2c, Sgtb, Rps24, Maea, Sin3b, Mib2, Eif4g3, Psma6, Trim3, Mfsd6,
Otx2, KIAA0020, Uchl1, Hgsnat, Uhmk1, Apbb1ip, Dip2a, Gmppa, Spns2, Armc9, Aff3, Calb1, C3ORF14, Hspa4l, Tprg1l, Gsk3b, Med12l, Sst, Acsl1, Cpeb2, Mrps31, Slc9a6, Rnf112, Timm8b, Sec61g,
Tagln3, Guk1, Stim1, Rph3a, Psmb1, Klc2, Specc1, Rps8, Ndn, Sema4f, Zdbf2, Rps23, Ltn1, Rps7, Hoxd9, Chrna4, Eml2, Atp8a2, Grin3a, Ids, Ogfod1, Cdh7, Mphosph6, Magee1, Picalm,
B4galt3, Rpl26, Asl, Pafah1b1, Wnt9a, FAM127C, Rpl37a, Chl1, Lag3, Vdac3, Ece2, Ephb6, Mkln1, Rgs2, Gnpat, Poglut1, Lonp2, Sucla2, Mpnd, Tcea2, Chga, Leprotl1, Slc25a11, Bend6, Mrpl35,
H2az1, Tomm34, Hdac8, Atmin, C4ORF50, Megf8, Tor1aip2, Rab24, Xpo7, Reep5, Smarca2, Trim32, Nova1, Hax1, Sh2d5, Flnb, Hpca, Hspb8, Plscr3, Lmtk3, Ndufa2, Stat5a, Tppp3, Hspd1, Sumo1,
Ecel1, Resp18, Cops6, Epha8, Suclg1, Aurka, Adam23, Ddx39b, Cmtm4, Tspan6, Htr1b, Rbms3, Gas6, Atg4b, Kndc1, Tmeff1, Alg2, Esd, Enpp5, Pglyrp1, Pdcl3, Dop1b, Ran, Prox1, Kif22,
Ola1, Fbxo10, Ranbp1, Eif2b1, Syt2, Gmfb, Mpp1, Ndufv2, Rps6, Fzr1, Eps8l1, Acot13, Ltb4r1, Mycbp2, Npas1, Kazn, Rad21, Cd99l2, Slc6a15, Tapt1, Usp33, Trabd, Nae1, Fbln1, Arrdc3,
Gng3, ZNF483, Rab9b, Tm2d3, Rpl19, Rpl6, Csrp1, Ssbp3, Sart3, Endod1, Gng2, Ubfd1, St8sia3, Pvalb, Ephb2, Nmnat2, Nudc, Ankrd13d, Cabp7, Flot2, Nap1l2, Gps1, Kifc2, Eef2, Dusp26,
Cox7a2l, E2f2, Cnr1, Gnas, Pak3, Mus81, RPS4Y1, Akr7a5, Usp14, Vat1l, Rps11, E2f6, Syngr3, Eef1g, Slc35h1, Scn4b, Ndufa12, Spock1, Arhgef15, Slit2, Bcap31, Spryd3, Gpr37, Cer1, Tsg101

Set: OB mitral cell layer
